# Schwann cell, Superior cervical ganglion

Organism: Mus musculus
Source: CellMarker 2.0
Tissue: Superior cervical ganglion
Condition: normal

Marker genes (2):
- Sox10 (SRY (sex determining region Y)-box 10): experiment (PMID 34842321)
- S100b (S100 protein, beta polypeptide, neural): experiment (PMID 34842321)

Cell Ontology: CL:0002573
Papers: Single-cell transcriptomics identifies Gadd45b as a regulator of herpesvirus-reactivating neurons. EMBO reports 2021 (PMID 34842321)
